Organism: Homo sapiens
Source: miEAA, NPInter mature

microRNAs (7):
hsa-miR-637, hsa-miR-455-3p, hsa-miR-544b, hsa-miR-501-3p, hsa-miR-558, hsa-miR-1910-5p, hsa-miR-331-3p

microRNA set: SLC27A3
